Regulator (lncRNA or gene): ANCR (Angelman syndrome chromosome region)
Species: Homo sapiens
Database: LncTarD

Negatively regulated targets (4):
- CDKN1A (cyclin dependent kinase inhibitor 1A): Osteosarcoma, histone modification, cell growth(-); PMID 28679390
- CDKN1B (cyclin dependent kinase inhibitor 1B): Osteosarcoma, histone modification, cell growth(-); PMID 28679390
- EZH2 (enhancer of zeste 2 polycomb repressive complex 2 subunit): Breast cancer, interact with protein, cell metastasis(-);cell invasion(-); Osteosarcoma, interact with protein, cell growth(+); PMID 27716745, 28679390
- TGFB1 (transforming growth factor beta 1): Non-small cell lung cancer, cell migration(-);cell invasion(-); PMID 30154397
